GO term: rod photoreceptor disc membrane
Species: Rattus norvegicus
Database: Gene Ontology annotations
Description: Stack of disc membranes located inside a rod photoreceptor outer segment, and containing densely packed molecules of rhodopsin photoreceptor proteins that traverse the lipid bilayer. It is thought that rod disc membranes arise as evaginations of the ciliary membrane near the base of the outer segment, which then become completely separated from the ciliary membrane, during the development of the rod outer segment.
Identifier: GO:0120202
Parent terms: is a cytoplasmic vesicle membrane; is a photoreceptor disc membrane
Child terms with annotated genes: rod photoreceptor phosphodiesterase 6 complex (2)
Aspect: cellular component
Evidence codes: IDA direct assay; IEA electronic annotation; ISO sequence orthology

Genes annotated directly (6):
- Gucy2e (guanylate cyclase 2E): located in, IDA PMID:9153227
- Gucy2f (guanylate cyclase 2F): located in, IDA PMID:9153227
- Pde6a (phosphodiesterase 6A): is active in, IEA; ISO
- Pde6b (phosphodiesterase 6B): is active in, IEA; ISO
- Rgs9 (regulator of G-protein signaling 9): is active in, ISO
- Rho (rhodopsin): is active in, ISO
